# TG(18:3(9Z,12Z,15Z)/18:0/22:6(4Z,7Z,10Z,13Z,16Z,19Z))

Organism: Homo sapiens
Source: Harmonizome dataset HMDB Metabolites of Enzymes
Set type: metabolite
Association: protein-metabolite associations by manual literature curation
Measurement: association by literature curation

Genes (34):
MGLL P4HB CPT1A APOE CES1 APOB PNLIPRP2 LIPF MTTP APOC3 CPT1B APOA1 CD36 LIPG CETP MOGAT3 DGAT2 PLB1 PNLIP MOGAT2 MOGAT1 PNLIPRP1 CPT2 DGAT1 LIPE
LIPC PNPLA4 LIPA LPL APOA4 APOA5 SLC27A1 PNPLA3 CEL

Link: http://www.hmdb.ca/metabolites/HMDB55174
